Organism: Rattus norvegicus
Source: Alliance of Genome Resources disease annotations
Evidence codes: IEA electronic annotation

Associated genes (1):
- Tbx19 (T-box transcription factor 19): implicated via orthology, IEA based on TBX19 (Hsa), Tbx19 (Mmu)

Disease: adrenocorticotropic hormone deficiency
A hypopituitarrium that is characterized by a decreased or absent production of adrenocorticotropic hormone by the pituitary gland.
Identifier: DOID:0080150
Synonyms: ACTH deficiency; IAD; isolated ACTH deficiency; TBX19-RELATED CONDITION
Parent terms: is a genetic disease; is a Adrenal Insufficiency; is a hypopituitarism; is a hypoglycemia
